Organism: Homo sapiens
Source: Harmonizome dataset DisGeNET Gene-Disease Associations
Set type: disease
Association: gene-disease associations curated from genetic association studies
Measurement: genetic association by data aggregation from genome-wide association and other genetic association studies

Genes (95):
- TERT (telomerase reverse transcriptase)
- AIMP2 (aminoacyl tRNA synthetase complex interacting multifunctional protein 2)
- EPHB2 (EPH receptor B2)
- SOX2 (SRY-box transcription factor 2)
- CHAF1A (chromatin assembly factor 1 subunit A)
- LMO1 (LIM domain only 1)
- HSPB3 (heat shock protein family B (small) member 3)
- ABCC1 (ATP binding cassette subfamily C member 1 (ABCC1 blood group))
- AKT1 (AKT serine/threonine kinase 1)
- CSF2 (colony stimulating factor 2)
- LIN28B (lin-28 RNA binding posttranscriptional regulator B)
- HSPB1 (heat shock protein family B (small) member 1)
- MDM2 (MDM2 proto-oncogene)
- TBCC (tubulin folding cofactor C)
- CDKN2D (cyclin dependent kinase inhibitor 2D)
- SLC12A9 (solute carrier family 12 member 9)
- FGF2 (fibroblast growth factor 2)
- BRD4 (bromodomain containing 4)
- RNF19A (ring finger protein 19A, RBR E3 ubiquitin protein ligase)
- MYCN (MYCN proto-oncogene, bHLH transcription factor)
- SLC16A1 (solute carrier family 16 member 1)
- DUSP26 (dual specificity phosphatase 26)
- POLDIP2 (DNA polymerase delta interacting protein 2)
- TSPO (translocator protein)
- MYC (MYC proto-oncogene, bHLH transcription factor)
- ALK (ALK receptor tyrosine kinase)
- MCAT (malonyl-CoA-acyl carrier protein transacylase)
- NSD1 (nuclear receptor binding SET domain protein 1)
- PARP1 (poly(ADP-ribose) polymerase 1)
- CDKN3 (cyclin dependent kinase inhibitor 3)
- PIK3CD (phosphatidylinositol-4,5-bisphosphate 3-kinase catalytic subunit delta)
- TNF (tumor necrosis factor)
- CASP8 (caspase 8)
- CDKN1A (cyclin dependent kinase inhibitor 1A)
- MCTS1 (MCTS1 re-initiation and release factor)
- CDK2 (cyclin dependent kinase 2)
- MELK (maternal embryonic leucine zipper kinase)
- DCDC2 (doublecortin domain containing 2)
- ABCG2 (ATP binding cassette subfamily G member 2 (JR blood group))
- TEAD4 (TEA domain transcription factor 4)
- MAPK1 (mitogen-activated protein kinase 1)
- SCT (secretin)
- AHSA1 (activator of HSP90 ATPase activity 1)
- CMA1 (chymase 1)
- SIN3A (SIN3 transcription regulator family member A)
- HSPB2 (heat shock protein family B (small) member 2)
- CHD5 (chromodomain helicase DNA binding protein 5)
- ABCC4 (ATP binding cassette subfamily C member 4 (PEL blood group))
- PLK1 (polo like kinase 1)
- AURKA (aurora kinase A)
- IL2 (interleukin 2)
- TAF1D (TATA-box binding protein associated factor, RNA polymerase I subunit D)
- TNFRSF10B (TNF receptor superfamily member 10b)
- EWSR1 (EWS RNA binding protein 1)
- PEA15 (proliferation and apoptosis adaptor protein 15)
- SLC25A21 (solute carrier family 25 member 21)
- DHDDS (dehydrodolichyl diphosphate synthase subunit)
- BCL2 (BCL2 apoptosis regulator)
- BIRC5 (baculoviral IAP repeat containing 5)
- TH (tyrosine hydroxylase)
- TP53 (tumor protein p53)
- MAPKAPK2 (MAPK activated protein kinase 2)
- ARID1A (AT-rich interaction domain 1A)
- ODC1 (ornithine decarboxylase 1)
- MAPK14 (mitogen-activated protein kinase 14)
- PIK3CB (phosphatidylinositol-4,5-bisphosphate 3-kinase catalytic subunit beta)
- HPR (haptoglobin-related protein)
- FGFR2 (fibroblast growth factor receptor 2)
- PIK3CG (phosphatidylinositol-4,5-bisphosphate 3-kinase catalytic subunit gamma)
- HDAC3 (histone deacetylase 3)
- GRHL1 (grainyhead like transcription factor 1)
- PAM (peptidylglycine alpha-amidating monooxygenase)
- PTPN11 (protein tyrosine phosphatase non-receptor type 11)
- SPAG16 (sperm associated antigen 16)
- CFC1 (cryptic, EGF-CFC family member 1)
- RD3 (RD3 regulator of GUCY2D)
- MAX (MYC associated transcriptional regulator X)
- BDNF (brain derived neurotrophic factor)
- CTNNB1 (catenin beta 1)
- ATRX (ATRX chromatin remodeler)
- NBL1 (NBL1, DAN family BMP antagonist)
- CD274 (CD274 molecule)
- SMAD2 (SMAD family member 2)
- CDKN1B (cyclin dependent kinase inhibitor 1B)
- CRK (CRK proto-oncogene, adaptor protein)
- RAD51 (RAD51 recombinase)
- GRAP2 (GRB2 related adaptor protein 2)
- KMT5A (lysine methyltransferase 5A)
- PIK3CA (phosphatidylinositol-4,5-bisphosphate 3-kinase catalytic subunit alpha)
- CHPT1 (choline phosphotransferase 1)
- TNFSF10 (TNF superfamily member 10)
- COL11A2 (collagen type XI alpha 2 chain)
- RPS6KA3 (ribosomal protein S6 kinase A3)
- IL15 (interleukin 15)
- BARD1 (BRCA1 associated RING domain 1)

Gene set: High-Risk Neuroblastoma
Link: https://www.disgenet.org/browser/0/1/0/C4725671
